Organism: Homo sapiens
Source: ChEA3 tissue library, endocrine glands
Content: genes co-expressed with the factor in samples of this tissue

Co-expressed genes (300):
DLX2, UAP1L1, RP11-456P18.2, SNX8, ZNF207, AC006355.3, TNFRSF10D, ATP6V1C1, SPATA25, TEAD1, NPM1P26, RPL12P24, HRH1, IQCJ, LATS2, TCF24, MXD1, FBXO28, AP5Z1, OGFOD1P1, RP11-18B3.3, SYDE2, SLC23A1, TEX10, AC004945.1,
PPRC1, AP000350.6, RP11-365D23.2, MAP3K19, APOBEC4, OVGP1, CNTF, SRP72P2, POU4F3, RB1CC1, CREBRF, RP11-430G17.1, AFF4, ADNP2, WDR26, NHLH1, POU5F1P4, UBR5, SNAPC1, NUTM2E, WASHC2C, ST13P21, RP11-397P13.6, TSC1, REC114,
RP11-392O18.2, ATP6V0D1, MICU1, SACK1G, OR2L2, MYSM1, FREY1, TAF2, GEM, UBR4, RP11-737O24.3, POU1F1, TRHR, RLF, PRDX3P3, ZFYVE26, WASHC2A, UBN1, GALR2, DIP2B, TET3, CLK3P2, STAG1, TNKS2, CBARP,
FOXD3, CHD2, LY96, ELK1, NEMP1, FLCN, STX3, ZNF79, ZNF322P1, OR2L13, NOC3L, TRPM7, ELL, MORC3, GLMP, RP11-1281K21.1, RP11-45M22.4, WASHC5, IMMP1LP3, RC3H2, RBM19, RP11-417N10.3, ATG14, ALOXE3, MARK2P8,
CHM, SIGLEC18P, SLFN12, KLRC3, RP1-102G20.2, GATAD2B, KRT18P4, C8orf88, SLC7A5P2, RP11-1006G14.5, SNX16, RP1-138B7.4, SLC25A44, RP11-361M10.3, NPTN, FOXD4L6, PEA15, ZNF300, RP11-767N6.2, KISS1, HEXB, CBX5P1, RP1-232L22__A.1, MIMS1, DCDC2C,
POU2F1, TMEM95, CBL, SLC7A5P1, PSMA2P1, RP1-186E20.1, ADAM11, CICP16, PIP5K1A, ZNF670, THOC6, AC007279.2, KRT8P29, PDC, LHX4, KYAT1, KDM5C, ATF4, ZBTB40, DIAPH3, HNRNPC, MTCO1P4, AC079112.1, GHC-602D8.2, TFAP2E,
ZNF654, CALHM4, TP53INP1, LZTFL1, AP001331.1, CCNT1, C5orf34, UTP20, SRSF3, KIDINS220, CTSA, FNDC11, AC007919.18, MEX3C, MCOLN1, ATP8A2P2, MARK2P6, IL1RAP, SKIL, RNF114, RP11-393I2.2, FNIP1, TRIM60P19, CLIC4P2, PRPS1P2,
IQCJ-SCHIP1, AOC2, POU5F1P3, CCDC17, RPS20P35, CHRM4, PPP1R15A, DVL2, QSOX2, SAP18P3, PPP1R2P6, SIRT1, CCNT2, KHDC4, OR10V2P, TEX13D, SH2D5, DNA2, LRRC37A15P, RASAL2, DHX36, ATP7A, MTND1P5, PUM1, CLDN19,
ZSCAN20, KPNA4, SLC25A6P5, KLHL24, CIAO2AP2, HSPE1P22, RNF185, OR7E100P, SLC12A6, OSTM1, PLD6, RP6-99M1.1, KDM5B, CEP295NL, MAFG, UBXN7, RP11-46A10.8, TATDN1P1, ARL5B, TAF5, RP11-14I17.1, SCAF4, RP11-544O24.2, ZNF474, SLC3A2,
TMEM74, GAS2L3, SAMD8, AP004290.1, TMBIM6, RP11-640N20.6, SBNO1, ZNF292, CHCHD3, RP4-764D2.1, CTNS, TNFSF9, ATP13A3, ATG12, CTB-179I1.1, RIOK3, GNPDA1, NALF1, LAMP1, EPG5, TTC24, RBM15, ADAM20, SRFBP1, HMGB1P7,
SNX32, VPS41, GTF2H1, MED13, FUBP1, RP11-727F15.14, CDC42P5, SNAI1, SLCO1B3, RP11-157K17.5, CEP162, ASS1P12, FAM53C, GPATCH3, DDX6, ASH1L, RP11-463D19.2, RAB5CP2, MRPS15P1, RP11-205A8.3, GPR79P, COMMD9, ZNF35, MARK2P17, ASXL2,
WASHC4, ZNF281, MED1, RBM27, CLCA3P, LRPPRC, TMPRSS15, CCDC169-SOHLH2, BTF3P6, RP11-635N19.2, GOLT1A, TBC1D22B, HTR5BP, ETNK1, ARL8B, CDK5R1, HMGB1P14, CKS1BP3, IGF2R, WDR49, CYP2T3P, TET2, CLDN24, FERRY3, CRY1

Transcription factor: CREB5 (cAMP responsive element binding protein 5)
